Phenotype: Limited elbow flexion/extension
Species: Homo sapiens
Database: Human Phenotype Ontology gene annotations
Identifier: HP:0005060
Parent terms: is a Limited elbow extension; is a Limited elbow flexion

Genes with this phenotype in their diseases (3):
- GPC6 (glypican 6): autosomal recessive omodysplasia (OMIM:258315)
- KCNK9 (potassium two pore domain channel subfamily K member 9): Birk-Barel syndrome (ORPHA:166108, occasional)
- FZD2 (frizzled class receptor 2): autosomal dominant omodysplasia (OMIM:164745)
